monoacylglycerol catabolic process
Canis lupus familiaris, Gene Ontology annotations

The chemical reactions and pathways resulting in the breakdown of monoacylglycerol, any ester of glycerol in which any one of its hydroxyl groups has been acylated with a fatty acid, the other being non-esterified.

Identifier: GO:0052651
Synonyms: monoacylglycerol breakdown; monoacylglycerol catabolism; monoacylglycerol degradation
Parent terms: is a monoacylglycerol metabolic process; is a acylglycerol catabolic process
Aspect: biological process
Evidence codes: IBA biological aspect of ancestor; IEA electronic annotation

Genes annotated directly (5):
- ABHD12 (abhydrolase domain containing 12, lysophospholipase): involved in, IBA; IEA
- ABHD12B (abhydrolase domain containing 12B): involved in, IBA; IEA
- ABHD16A (abhydrolase domain containing 16A, phospholipase): involved in, IBA; IEA
- ABHD16B (abhydrolase domain containing 16B): involved in, IEA
- ABHD6 (abhydrolase domain containing 6, acylglycerol lipase): involved in, IEA
